Organic Mental Disorders, Substance-Induced
Homo sapiens, DisGeNET, all sources

UMLS: C0029231
Class: Mental or Behavioral Dysfunction

Score 0.3 or more (115):
- ADARB2 (adenosine deaminase RNA specific B2 (inactive))
- ATP1B1 (ATPase Na+/K+ transporting subunit beta 1)
- CDH13 (cadherin 13)
- CFTR (CF transmembrane conductance regulator)
- CHRM2 (cholinergic receptor muscarinic 2)
- CHRNA5 (cholinergic receptor nicotinic alpha 5 subunit)
- CNR1 (cannabinoid receptor 1)
- CYP2D6 (cytochrome P450 family 2 subfamily D member 6 (gene/pseudogene))
- DDX1 (DEAD-box helicase 1)
- DNAH8 (dynein axonemal heavy chain 8)
- DOCK1 (dedicator of cytokinesis 1)
- DRD2 (dopamine receptor D2)
- DSCAM (DS cell adhesion molecule)
- EHHADH (enoyl-CoA hydratase and 3-hydroxyacyl CoA dehydrogenase)
- ETV6 (ETS variant transcription factor 6)
- FAAH (fatty acid amide hydrolase)
- FHIT (fragile histidine triad diadenosine triphosphatase)
- GRIA4 (glutamate ionotropic receptor AMPA type subunit 4)
- GRIK2 (glutamate ionotropic receptor kainate type subunit 2)
- GRM5 (glutamate metabotropic receptor 5)
- GRM7 (glutamate metabotropic receptor 7)
- INSR (insulin receptor)
- AFF3 (ALF transcription elongation factor 3)
- ABLIM1 (actin binding LIM protein 1)
- MSRA (methionine sulfoxide reductase A)
- MYO6 (myosin VI)
- NPY (neuropeptide Y)
- NRCAM (neuronal cell adhesion molecule)
- OPRD1 (opioid receptor delta 1)
- OPRM1 (opioid receptor mu 1)
- PBX1 (PBX homeobox 1)
- PDE1C (phosphodiesterase 1C)
- PMAIP1 (phorbol-12-myristate-13-acetate-induced protein 1)
- PRKCE (protein kinase C epsilon)
- PRKCH (protein kinase C eta)
- QSOX1 (quiescin sulfhydryl oxidase 1)
- RAD51B (RAD51 paralog B)
- SLC6A4 (solute carrier family 6 member 4)
- SLC10A2 (solute carrier family 10 member 2)
- SLC22A3 (solute carrier family 22 member 3)
- EIPR1 (EARP complex and GARP complex interacting protein 1)
- CSRP3 (cysteine and glycine rich protein 3)
- BCAR3 (BCAR3 adaptor protein, NSP family member)
- MKNK1 (MAPK interacting serine/threonine kinase 1)
- PRPF4 (pre-mRNA splicing tri-snRNP complex factor PRPF4)
- PIWIL1 (piwi like RNA-mediated gene silencing 1)
- NRXN3 (neurexin 3)
- AKAP7 (A-kinase anchoring protein 7)
- CXCL14 (C-X-C motif chemokine ligand 14)
- CHD1L (chromodomain helicase DNA binding protein 1 like)
- SLK (STE20 like kinase)
- FARP1 (FERM, ARH/RhoGEF and pleckstrin domain protein 1)
- PATJ (PATJ crumbs cell polarity complex component)
- ABCC4 (ATP binding cassette subfamily C member 4 (PEL blood group))
- KLF12 (KLF transcription factor 12)
- PLA2R1 (phospholipase A2 receptor 1)
- LIMCH1 (LIM and calponin homology domains 1)
- SAMD4A (sterile alpha motif domain containing 4A)
- XPO6 (exportin 6)
- FKBP15 (FKBP prolyl isomerase family member 15)
- SYNE1 (spectrin repeat containing nuclear envelope protein 1)
- RHBDD3 (rhomboid domain containing 3)
- TIAM2 (TIAM Rac1 associated GEF 2)
- FAM184B (family with sequence similarity 184 member B)
- CTNNA3 (catenin alpha 3)
- CD274 (CD274 molecule)
- NME7 (NME/NM23 family member 7)
- POLR1D (RNA polymerase I and III subunit D)
- SLC45A2 (solute carrier family 45 member 2)
- MPC1 (mitochondrial pyruvate carrier 1)
- CHCHD3 (coiled-coil-helix-coiled-coil-helix domain containing 3)
- APPL2 (adaptor protein, phosphotyrosine interacting with PH domain and leucine zipper 2)
- CCDC91 (coiled-coil domain containing 91)
- PACS1 (phosphofurin acidic cluster sorting protein 1)
- FRMD4A (FERM domain containing 4A)
- WDR11 (WD repeat domain 11)
- PARVA (parvin alpha)
- MYO5C (myosin VC)
- TENM2 (teneurin transmembrane protein 2)
- GBA3 (glucosylceramidase beta 3 (gene/pseudogene))
- XYLT1 (xylosyltransferase 1)
- CSMD1 (CUB and Sushi multiple domains 1)
- CDCP1 (CUB domain containing protein 1)
- PCDH15 (protocadherin related 15)
- FAM184A (family with sequence similarity 184 member A)
- ZNF385D (zinc finger protein 385D)
- TTC21B (tetratricopeptide repeat domain 21B)
- THSD4 (thrombospondin type 1 domain containing 4)
- SEMA6D (semaphorin 6D)
- CSRNP3 (cysteine and serine rich nuclear protein 3)
- ZNF606 (zinc finger protein 606)
- FHOD3 (formin homology 2 domain containing 3)
- COLEC12 (collectin subfamily member 12)
- LRMDA (leucine rich melanocyte differentiation associated)
- RTL6 (retrotransposon Gag like 6)
- HYCC1 (hyccin PI4KA lipid kinase complex subunit 1)
- AGBL4 (AGBL carboxypeptidase 4)
- ZNF804A (zinc finger protein 804A)
- CADPS2 (calcium dependent secretion activator 2)
- SLC2A13 (solute carrier family 2 member 13)
- XKR4 (XK related 4)
- CSMD3 (CUB and Sushi multiple domains 3)
- ANO4 (anoctamin 4)
- BPIFA2 (BPI fold containing family A member 2)
- MACROD2 (mono-ADP ribosylhydrolase 2)
- MPP7 (MAGUK p55 scaffold protein 7)
- SPMIP5 (sperm microtubule inner protein 5)
- LDLRAD3 (low density lipoprotein receptor class A domain containing 3)
- OR51E1 (olfactory receptor family 51 subfamily E member 1)
- C19orf18 (chromosome 19 open reading frame 18)
- ZNF366 (zinc finger protein 366)
- CERS6 (ceramide synthase 6)
- HSPA12A (heat shock protein family A (Hsp70) member 12A)
- TMPRSS7 (transmembrane serine protease 7)
- C5orf63 (chromosome 5 open reading frame 63)
